Organism: Mus musculus
Source: Enrichr library miRTarBase 2017
Set type: experimentally supported targets of a microRNA
Resource: http://mirtarbase.mbc.nctu.edu.tw/

Genes (103):
Dennd6a, KIAA0408, Ajuba, Polr3gl, Exosc4, Trmt10a, Tapbp, Gpr68, ZNF558, Lrrc58, Nmrk2, Smco1, Gask1b, Gngt1, Reep3, Slc25a51, Tube1, Mga, Man2a2, Fitm2, Dynll1, Gdpgp1, Haus2, Ostf1, Ldlrad2,
Prdm9, Pigv, Slc15a1, Rps3, Spib, Bysl, Thap2, Dnajb1, Cep97, Mrpl17, Irgm1, Nucleolin, Zfp830, Dars2, Akap8, Gtpbp3, Gga2, Vsig10, Afap1, Lix1, Bri3bp, Galntl6, Bach2, Bpnt1, Ca9,
Knop1, Cdnf, Pcdhb6, Cbfa2t2, Dnase2a, Ubac1, Ctsa, Dnmt3a, Rchy1, Cdk7, Sgms2, Ttc5, C5ORF22, Ift56, Ddhd2, Ntf5, Cyb5d2, Tmx4, Hycc1, KIAA1551, Csf2rb, ZNF446, Sema3e, Senp5, Tfcp2,
Rnd1, Pde4c, C6ORF47, Iba57, Nr5a2, Plau, Trim36, Xrcc2, Tspyl1, Irf8, ZNF799, Slc35e1, Aco1, Pphln1, Cdr2l, Mrpl40, Commd8, Tln2, Dhx37, Tspan18, Six4, Cwc25, Sco1, Isg20l2, Sod2,
Akap5, Zc3hav1l, Arhgap19

Set: mmu-miR-759
